GO term: negative regulation of hippo signaling
Species: Homo sapiens
Database: Gene Ontology annotations
Description: Any process that stops, prevents, or reduces the frequency, rate or extent of hippo signaling.
Identifier: GO:0035331
Synonyms: negative regulation of hippo signaling pathway
Parent terms: is a regulation of hippo signaling; is a negative regulation of intracellular signal transduction
Regulates: negatively regulates hippo signaling
Aspect: biological process
Evidence codes: IBA biological aspect of ancestor; IDA direct assay; IEA electronic annotation; IGI genetic interaction; IMP mutant phenotype; ISS sequence or structural similarity

Genes annotated directly (26):
- MAP2K3 (mitogen-activated protein kinase kinase 3): involved in, IMP PMID:27402810
- VCP (valosin containing protein): involved in, IGI with FB:FBgn0286784 PMID:38710747
- STRN3 (striatin 3): involved in, IDA PMID:30622739; IDA PMID:33633399
- AJUBA (ajuba LIM protein): involved in, IDA PMID:20303269; IBA; IEA
- SIKE1 (suppressor of IKBKE 1): involved in, IDA PMID:30622739
- LIMD1 (LIM domain containing 1): involved in, IDA PMID:20303269; IBA; IEA
- YAP1 (Yes1 associated transcriptional regulator): involved in, IDA PMID:35429439
- PPP2CA (protein phosphatase 2 catalytic subunit alpha): involved in, IDA PMID:29063833; IDA PMID:33633399
- MARK3 (microtubule affinity regulating kinase 3): involved in, IDA PMID:28087714
- WWC3 (WWC family member 3): involved in, IDA PMID:24682284; IEA
- STRIP1 (striatin interacting protein 1): involved in, IDA PMID:30622739; IDA PMID:33633399; IBA
- DLG5 (discs large MAGUK scaffold protein 5): involved in, IMP PMID:28087714; IBA; IEA
- PPP2R1A (protein phosphatase 2 scaffold subunit Aalpha): involved in, IDA PMID:33633399
- SLMAP (sarcolemma associated protein): involved in, IDA PMID:29063833; IDA PMID:30622739; IBA
- WWC2 (WW and C2 domain containing 2): involved in, IDA PMID:24682284; IEA
- SHANK2 (SH3 and multiple ankyrin repeat domains 2): involved in, IMP PMID:32661924
- SIRT1 (sirtuin 1): involved in, IDA PMID:38512451
- STRIP2 (striatin interacting protein 2): involved in, IBA
- WTIP (WT1 interacting protein): involved in, IDA PMID:20303269; IBA; IEA
- MAPK14 (mitogen-activated protein kinase 14): involved in, IMP PMID:27402810
- STRN4 (striatin 4): involved in, IDA (part of FAR/SIP/STRIPAK complex) PMID:32640226; IBA
- CIT (citron rho-interacting serine/threonine kinase): involved in, IMP PMID:30865227
- VGLL4 (vestigial like family member 4): involved in, IDA PMID:28051067; ISS; IEA
- MOB4 (MOB family member 4, phocein): involved in, IDA PMID:33633399
- SRC (SRC proto-oncogene, non-receptor tyrosine kinase): involved in, IMP PMID:33162394
- WWC1 (WW and C2 domain containing 1): involved in, IDA PMID:24682284; IEA
